Organism: Homo sapiens
Source: ChEA3, Enrichr query co-occurrence library
Content: the 300 genes that most often appear with the factor in gene lists submitted for enrichment analysis

Co-occurring genes (298):
EGR1 AURKB PXDN SERPINB8 HOOK2 HHAT LRIG1 CADPS2 NCOA3 CELSR1 POLR1G GDF15 CDKN1A FOS DNPEP PTP4A3 POPDC1 ID3 IER3 ARID5B ID1 HOOK1 PRKCSH GNPDA1 RHOB
BHLHE40 CXCL8 PITRM1 PDE4D ATF3 TGFBR3 ID2 CITED2 FANCA DDIT4 SMIM29 CXCL10 BAG3 SGK1 PDPK1 PMAIP1 NFIA DDIT3 NEDD9 KCNMA1 DUSP5 CREB5 MLF2 DLEC1 EGFR
NEDD4L NIBAN1 SORBS2 DDR2 MRPS12 NEURL1 LCOR SLC2A3 ZFHX3 PRNP SLC7A11 PLPPR3 CCN2 DPYSL2 PLCB1 KCNMB3 PPP1R15A PSMA7 CHD6 PSD3 THBS1 SEMA3C PGF MYC PDE4DIP
NFIB NAV2 PKN1 LDLR PRDM1 TMCC3 MRPS7 FOXN3 GATD3 JUNB POLR1B EFNA2 JUN DHX8 AKAP13 FRMD4A FZD9 DTNA ARHGAP42 ZMYND8 PFKFB3 TNS3 ARL4C KLF4 CADM1
SASH1 RAP1GAP2 SRCAP ASAP1 GADD45B IGFBP5 IRS1 LANCL2 UBASH3B RORA TRPS1 NREP ISG20 H2BC21 INSIG1 NRCAM DUSP12 VAV3 FGFR1 ITM2C SERPINE2 PBX1 HMOX1 HIVEP1 FEM1C
HBEGF TLE4 KANK1 SLCO4A1 SLC25A21 NR4A2 TRAF3 SERTAD1 ZNF35 SOX9 RPS6KA2 FEN1 FAM111B CD44 PIK3R3 PHLDA1 OSER1 DEPTOR IQGAP2 MELTF CDK14 MEF2C ARRDC3 PLK2 DOCK10
ETS1 LGALS12 LMO7 MCC RFX3 ZNF91 IRS2 BCL11B PPL GBE1 AHNAK BCL11A FZD2 TSC22D1 FKBP5 CEMIP2 TXNIP SHANK2 TSC22D3 EDN1 BASP1 ADAMTS1 GINS2 CHEK2 TLE3
GFPT2 DIP2C SOAT2 MYLK ZNF608 MT1X JARID2 AFF3 AGAP1 MAGI2 AUTS2 IGF1R PCDHB16 TPM1 SLC36A1 RPH3AL LAMP3 LTBP1 LFNG PMEPA1 FNDC3B SEC24D CHN2 MICAL2 NAPSA
CCND1 DUSP4 SQLE MCM3 MECOM SHROOM3 TACC2 FOSB EFNB2 AKAP12 DUSP6 SPOCK1 ELL2 ARHGEF3 ST6GAL1 HMGCS1 DST SMOX TRIB3 DNAJC6 NOL6 CORO2A HSPH1 ITPR2 SLCO3A1
E2F8 LARGE1 GHR KLF10 DPYSL3 TMT1A GSN ATP8B2 DTL FAM107B NCOA5 MAST4 IDI1 ARID3A IQCE COLEC11 ZEB2 ELOVL6 CCN1 LPAR1 MACF1 CDK6 RETREG1 NDRG1 ETS2
ABCB1 TCF7L2 SMAD7 SAMD9 RIPOR2 JAG1 LMNA XK UST AKAP7 HEY2 HDAC9 NR2F1 MYCBP2 EGR3 MAFF PPP1R10 CDC42EP3 E2F2 MCM10 BCAR3 LEF1 CUX1 VGLL4 XYLT1
SIK3 PPM1H CCL2 CD83 ATAD2 P3H2 RUNX1 SLC3A2 ZFP69B RGS2 FMO4 KIAA1217 CHAC1 GADD45A IRF7 RASA3 NFIX NRP1 NEK11 CHST11 PLEC SLC8A1 GLIS3

Transcription factor: ZSCAN5A (zinc finger and SCAN domain containing 5A)
